Gene list: FKBP15
Species: Homo sapiens
Database: Harmonizome dataset Pathway Commons Protein-Protein Interactions
Description: FK506 binding protein 15, 133kDa.  (NCBI Entrez Gene Database, 23307)
Link: http://www.ncbi.nlm.nih.gov/gene/23307
Set type: interacting protein
Association: protein-protein associations from low-throughput or high-throughput protein-protein interaction data
Measurement: association by data aggregation

Genes (27):
PPP1CA NACC1 UBC CDK19 APC LGR4 SP1 VCP KIAA1671 CTNNB1 RPA1 MOB4 SIKE1 FGFR1OP2 WASHC2C STRN4 FMNL1 STRIP1 PARVG STRN STK24 RPA3 RPA2 PBK CTTNBP2NL
SLMAP STRN3
